Organism: Homo sapiens
Source: Alliance of Genome Resources disease annotations
Evidence codes: IAGP association of genotype and phenotype

Associated genes (1):
- SAG (S-antigen visual arrestin): implicated, IAGP

Disease: Oguchi disease-1
A congenital stationary night blindness characterized by congenital static night blindness, a golden or gray-white discoloration of the fundus that disappears in the dark-adapted state and typically normal function of all other visual functions that has material basis in homozygous or compound heterozygous mutation in the SAG gene on chromosome 2q37.
Identifier: DOID:0110712
Synonyms: congenital stationary night blindness Oguchi type 1; CSNBO1
Parent terms: is a congenital stationary night blindness; is a autosomal recessive disease
